long chain 3-hydroxyacyl-CoA dehydrogenase deficiency
Drosophila melanogaster, Alliance of Genome Resources disease annotations

A lipid metabolism disorder characterized by early-onset cardiomyopathy, hypoglycemia, neuropathy, and pigmentary retinopathy, and sudden death that has material basis in homozygous or compound heterozygous mutations in the gene encoding long-chain hydroxyacyl-CoA dehydrogenase. The effect of the mutation on enzyme activity results solely from a deficiency in long-chain 3-hydroxyacyl-CoA dehydrogenase.

Identifier: DOID:0061186
Synonyms: deficiency of long-chain 3-hydroxyacyl-coenzyme A dehydrogenase; deficiency of long-chain acyl-CoA dehydrogenase; LCHADD; LCHAD deficiency; LCHAD deficiency with maternal acute fatty liver of pregnancy; long-chain acyl-CoA dehydrogenase deficiency
Parent terms: is a autosomal recessive disease; is a lipid metabolism disorder
Evidence codes: IEA electronic annotation

Associated genes (1):
- Mtpalpha (Mitochondrial trifunctional protein alpha subunit): implicated via orthology, IEA based on HADHA (Hsa), Hadha (Mmu)
